Organism: Canis lupus familiaris
Source: Gene Ontology annotations
Aspect: biological process
Evidence codes: IBA biological aspect of ancestor; IEA electronic annotation

Genes annotated directly (4):
- BMS1 (BMS1 ribosome biogenesis factor): involved in, IBA; IEA
- LOC610048 (pre-rRNA-processing protein TSR1 homolog): involved in, IBA; IEA
- RCL1 (RNA terminal phosphate cyclase like 1): involved in, IEA
- SDE2 (SDE2 telomere maintenance homolog): involved in, IEA

Further genes annotated to more specific terms (27):
- A0A8I3NR01
- A0A8I3NSI9
- A0A8I3P6U7
- A0A8I3Q8U4
- A0A8I3Q8V1
- A0A8I3S3E7
- A0A8I3S4W9
- ABT1 (activator of basal transcription 1)
- BOP1 (BOP1 ribosomal biogenesis factor)
- FCF1 (FCF1 rRNA-processing protein)
- KRI1 (KRI1 homolog)
- LOC100856611 (40S ribosomal protein S21-like)
- LOC119866623 (40S ribosomal protein S21-like)
- LOC119867648 (rRNA-processing protein FCF1 homolog)
- LOC119876347 (60S ribosomal protein L37)
- NOC4L (nucleolar complex associated 4 homolog)
- NOL9 (nucleolar protein 9)
- NOP9 (NOP9 nucleolar protein)
- PDCD11 (programmed cell death 11)
- POP1 (POP1 homolog, ribonuclease P/MRP subunit)
- RPP40 (ribonuclease P/MRP subunit p40)
- RPS21 (ribosomal protein S21)
- RRP9 (ribosomal RNA processing 9, U3 small nucleolar RNA binding protein)
- RRS1 (ribosome biogenesis regulator 1 homolog)
- TBL3 (transducin beta like 3)
- UTP20 (UTP20 small subunit processome component)
- UTP23 (UTP23 small subunit processome component)

GO term: endonucleolytic cleavage of tricistronic rRNA transcript (SSU-rRNA, 5.8S rRNA, LSU-rRNA)
Endonucleolytic cleavage of a pre-rRNA molecule originally produced as a tricistronic rRNA transcript that contains the Small SubUnit (SSU) rRNA, the 5.8S rRNA, and the Large SubUnit (LSU) rRNA, in that order, from 5' to 3' along the primary transcript. Primary ribosomal RNA transcripts with three genes, in this order, are produced in the nuclei of many eukaryotic species, including S. cerevisiae.
Identifier: GO:0000479
Parent terms: is a rRNA processing
Child terms with annotated genes: endonucleolytic cleavage in ITS1 to separate SSU-rRNA from 5.8S rRNA and LSU-rRNA from tricistronic rRNA transcript (SSU-rRNA, 5.8S rRNA, LSU-rRNA) (16); cleavage in ITS2 between 5.8S rRNA and LSU-rRNA of tricistronic rRNA transcript (SSU-rRNA, 5.8S rRNA, LSU-rRNA) (7); endonucleolytic cleavage to generate mature 3'-end of SSU-rRNA from (SSU-rRNA, 5.8S rRNA, LSU-rRNA) (4); endonucleolytic cleavage to generate mature 5'-end of SSU-rRNA from (SSU-rRNA, 5.8S rRNA, LSU-rRNA) (8); endonucleolytic cleavage in 5'-ETS of tricistronic rRNA transcript (SSU-rRNA, 5.8S rRNA, LSU-rRNA) (7)
